Organism: Drosophila melanogaster
Source: Alliance of Genome Resources disease annotations
Evidence codes: IEA electronic annotation

Associated genes (1):
- da (daughterless): implicated via orthology, IEA based on TCF3 (Hsa)

Disease: agammaglobulinemia 8B
An agammaglobulinemia that is characterized by onset of recurrent infections in early childhood and that has material basis in homozygous loss-of-function mutation in the TCF3 gene on chromosome 19p13.
Identifier: DOID:0081143
Synonyms: agammaglobulinemia 8B, autosomal recessive; agammaglobulinemia, autosomal recessive, due to TCF3 defect; AGM8B
Parent terms: is a autosomal recessive disease; is a Agammaglobulinemia 8
